Organism: Mus musculus
Source: miEAA, GO Annotations indirect mature

microRNAs (2):
mmu-miR-223-3p mmu-miR-27a-3p

microRNA set: pH reduction (GO:0045851)
